# Conjunctival melanoma

Organism: Homo sapiens
Source: Enrichr library Rare Diseases GeneRIF ARCHS4 Predictions
Set type: genes associated with a disease
Resource: https://www.ncbi.nlm.nih.gov/gene/about-generif

Genes (200):
ABL1 ACTN1 ACTN4 ADAM9 ADIPOR2 AKT1S1 ANKRD52 ANXA5 APH1A ARCN1 ARHGEF11 ASAP1 ATP13A3 ATP2B4 BCAR1 BLTP2 BPNT2 CALR CALU CANX CAV1 CAVIN1 CCND1 CDC42BPB CDK2
CENPB CERS2 CHPF2 CKAP4 CLIC4 CLMP CLTC COL5A1 COL6A1 COL6A2 COL6A3 COPG1 CRIM1 CRTAP CSDE1 CTNNA1 CYTH3 DDR2 DENND5A DRAM1 DVL3 EFEMP2 EHD2 EIF3B EIF4G1
EMILIN1 ERGIC1 ETF1 EVC EXT1 EXT2 FAM120A FAM168B FBN1 FERMT2 FKBP10 FKBP9 FLNA FN1 FNDC3B FOXD1 FRMD6 FSTL1 FUBP3 GALNT2 GANAB GIPC1 GNG12 GNPNAT1 GREM1
HDLBP HEG1 HIF1A HNRNPU INPPL1 IPO7 IRAK1 ITGB1 KIF13A KIRREL1 LAMB1 LAMB2 LAMC1 LAMP1 LATS2 LMNA LMNB2 LOX LOXL2 LRRC59 LTBP2 MAPKAPK2 MARVELD1 MGAT4B MLEC
MMP14 MMP2 MPZL1 MRC2 MYH9 MYO1B MYO1C MYOF NAA50 NAGLU NBN NCAPG2 NDST1 NEK7 NFE2L1 NIBAN2 NOMO1 NOTCH2 NPLOC4 NT5E OSMR OXSR1 P4HB PALM2AKAP2 PARVA
PCDHGB5 PDCD1LG2 PDCD6IP PI4K2B PICALM PIEZO1 PKM PLCB3 PLOD1 PLOD3 POFUT1 POFUT2 PTPN11 PTX3 PVR RAB11FIP5 RAD23B RCN3 RHOC RRBP1 SAMD4A SCARF2 SDF4 SEC24D SEC61A1
SELENON SERPINH1 SHC1 SLC38A2 SLC39A7 SLC4A2 SLC7A1 SMTN SNX33 SNX9 SPCS3 SPSB1 SSR3 STC2 SUPT6H SURF4 SYDE1 SZRD1 TAOK2 TBX2 TEAD1 THBS1 TIMP2 TM9SF3 TMEM63B
TNFRSF12A TPM4 TRAM2 TRIM37 TRIO TRIP10 TRIP12 TSLIG3A TUBB6 TWF1 UAP1 UBE2Z UBE3C UBP1 USP32 VASN VIM WDR1 XPO1 XPOT YES1 YKT6 ZC3H7B ZDHHC5 ZFP91
